PMC1395315__F1
Homo sapiens, Harmonizome dataset PFOCR Pathway Figure Associations 2023

Methionine-Homocysteine metabolism and related pathways (Pathway Figure Optical Character Recognition, )

Study: PMC1395315
Link: https://pfocr.wikipathways.org/figures/PMC1395315__F1.html
Set type: pathway

Genes (14):
DHFR, CTH, CBS, MTRR, ADK, MTHFR, GNMT, TYMS, BHMT, DMGDH, MTHFS, AHCY, MTAP, G6PD
